Gene list: myeloblast
Species: Homo sapiens
Database: Harmonizome dataset TISSUES Text-mining Tissue Protein Expression Evidence Scores
Description: A large mononuclear nongranular bone-marrow cell; especially: one that is a precursor of a myelocyte. (BRENDA Tissue and Enzyme Source Ontology, BTO_0000187)
Set type: tissue
Association: protein-tissue associations from automated text-mining of biomedical literature
Measurement: association by text-mining

Genes (365):
CD33, CD34, CSF2, MYB, MPO, IL3, CD7, FUT4, FLT3, CEP170B, CD19, LYZ, RUNX1T1, CSF1R, DNTT, BCR, ITGAM, GADD45B, ERF, CEBPE, MPL, ASRGL1, MYH11, CSF3, CD38,
RARS1, RUNX1, RGMA, IL6, THPO, CR1, RARA, NCAM1, KITLG, TP53, PBX1, NUP98, PRAME, SLFN13, ABCB1, PHF23, HRAS, TNF, NPM1, ABL1, FTH1, DCK, MTSS1, ITGB3, FTL,
CD5, MEIS1, ZFYVE19, NRAS, PIGA, CEP170, ETS1, KRAS, AGO2, CD22, GPR171, ALPG, ALPL, ALPP, BCL2, NOMO1, CD68, MYEOV, KMT2A, CHL1, FER, MLLT3, CSF3R, MYC, TCF3,
GADD45A, SLFN5, MLF1, EVPL, IL1B, WT1, LTF, CSF1, IL2, MLLT11, KIT, TFRC, CD9, BAG3, CCDC26, MMD, ACP3, TGFB1, ITGA2B, MNDA, IKZF1, ARNT, HOXD9, PSMB2, MECOM,
CKAP2, VIM, EPO, ETV6, HMCES, FGR, ANXA5, NAAA, CD4, IRF1, CDA, PTPN5, FOS, IPO4, CHIC2, PDGFRA, CBFA2T3, TNFAIP2, IFNA1, SPTSSB, JAK2, NAT8, CBL, PGM1, GYPE,
CINP, ELL, HOXA9, NAT9, LYL1, NBR2, ARL17B, PDGFRB, CEACAM6, SECTM1, LPO, HLA-A, CD79A, JUN, PICALM, SHMT2, NSMCE2, TF, MLLT10, CLC, BAX, VAPA, DUOXA1, IFNA10, SRC,
SRPK2, NUDCD1, MVP, KCNH3, DCTD, CDKN1A, GFI1, HLA-C, ETS2, IL6R, RPS3A, OAT, TCN2, GTF2H4, MCL1, NFYA, GNB1, JUND, ZFP57, KLF10, RMDN3, PHYH, KNL1, ABO, WDR76,
FES, ARID5B, SCARB2, PTPN7, KAT6A, CDKN2D, LONP1, F13A1, LMTK1, CEBPG, CTSG, GP1BA, GYPA, MLLT6, CCND3, NAALAD2, S100A9, IL5, APAF1, NBR1, CD36, PTPRC, MLLT1, CBS, CDC25A,
OTUB1, EGR1, PRDM16, CUX1, ERCC2, RB1, CTDSPL, AVEN, IL2RA, SCARB1, ST3GAL2, STAT3, IL9, PRTN3, ERG, USP14, PRAMEF9, SYMPK, MAFB, CASP10, TAL1, ANXA8, XRCC3, HDAC11, CDK4,
BCL9, HOXB7, PTPRR, ELANE, NOTCH1, ABCC3, FXYD5, RHD, BIRC6, TNFSF13, DOT1L, NOTCH2NLA, AFF1, ITGAX, NOTCH2, MST1R, TPGS2, PBX3, E2F1, FGFR1, HBP1, PIKFYVE, GYPC, ITSN1, CTSA,
POMP, CDKN1C, H3-7, ASNS, CDKN2A, CASP3, VAV1, LIG1, H3-3B, H3-3A, SUPT20H, RETREG1, PIDD1, DLL1, MIRLET7D, ELOC, SPI1, ORM2, AOPEP, SEPTIN6, CD55, CYGB, MDM2, PCNA, GSTT4,
TINF2, GSTT1, IL11, CRKL, RASGRP2, G6PD, ITGAL, B3GAT1, SLC38A5, BCOR, CASP8, LMO2, BCL2L1, JAK3, HLA-DRB4, FASLG, TFEC, F13B, IRX2, ALB, NUTF2, TRIB1, F3, DCTN1, IL5RA,
CCL3L1, HAX1, RAC2, S100B, JMJD6, G6PC3, CA3, PLAUR, CSF2RA, SLC25A37, RPL11, CYBA, SLC25A26, ARPC3, EPX, HCLS1, FUT7, LCN2, CLEC4E, ZSCAN1, PLSCR1, FCN1, TACC3, HOXB8, ADIPOQ,
LCA10, MZF1, SBDS, IFI16, EEF1A2, HAVCR1, ARHGDIB, FCN3, KLK1, TCN1, FCN2, MIB1, IRAK3, GATA2, MYBL2, LIM2, ETFA, PPP1R12A, IL4, DAXX, TMPO, KLK8, LGALS7, CD14, CAMP,
B4GALT6, WNT10A, SRGN, CD72, RAG1, CCL3, PPARGC1B, CHI3L1, IL12B, CD177, TREM1, DAND5, RNASE3, HSF4, FEN1
